# prostate gland growth

Organism: Rattus norvegicus
Source: Gene Ontology annotations
Aspect: biological process
Evidence codes: IBA biological aspect of ancestor; IEA electronic annotation; IEP expression pattern; ISO sequence orthology

The increase in size or mass of the prostate gland where the increase in size or mass has the specific outcome of the progression of the gland, from its formation to its mature state.

Genes annotated directly (3):
- Psapl1 (prosaposin-like 1): involved in, IEA
- Psap (prosaposin): acts upstream of or within, ISO | involved in, IBA
- Ar (androgen receptor): acts upstream of or within, ISO | involved in, IEP PMID:3628973; IEA

Genes annotated directly: acts upstream of or within, ISO (7):
Prlr Pten Igf1 Ube3a Cyp19a1 Plag1 Rln1

Further genes annotated to more specific terms (4):
- Esr1 (estrogen receptor 1)
- Fgfr2 (fibroblast growth factor receptor 2)
- Shh (sonic hedgehog signaling molecule)
- Sox9 (SRY-box transcription factor 9)

Identifier: GO:0060736
Parent terms: is a developmental process involved in reproduction; is a organ growth; part of prostate gland development
Child terms with annotated genes: prostate gland morphogenetic growth (4)
